Transcription factor: ZNF300 (zinc finger protein 300)
Species: Homo sapiens
Database: TFLink, small-scale evidence

Targets (5):
- CDKN1A (cyclin dependent kinase inhibitor 1A): inferred by curator [TRRUST]; PMID 29087512, 21777376
- CDKN1B (cyclin dependent kinase inhibitor 1B): inferred by curator [TRRUST]; PMID 29087512, 21777376
- CXCL8 (C-X-C motif chemokine ligand 8): inferred by curator [TRRUST]; PMID 29087512, 21777376
- IL6 (interleukin 6): inferred by curator [TRRUST]; PMID 29087512, 21777376
- MYC (MYC proto-oncogene, bHLH transcription factor): inferred by curator [TRRUST]; PMID 29087512, 21777376
